microRNA set: regulation of cAMP-mediated signaling (GO:0043949)
Species: Homo sapiens
Database: miEAA, GO Annotations indirect mature

microRNAs (74):
- hsa-let-7d-3p
- hsa-miR-1-3p
- hsa-miR-101-3p
- hsa-miR-1224-5p
- hsa-miR-1277-5p
- hsa-miR-1299
- hsa-miR-1304-3p
- hsa-miR-1307-3p
- hsa-miR-138-1-3p
- hsa-miR-139-5p
- hsa-miR-144-3p
- hsa-miR-186-5p
- hsa-miR-190a-3p
- hsa-miR-192-5p
- hsa-miR-2276-5p
- hsa-miR-26b-5p
- hsa-miR-3183
- hsa-miR-3191-5p
- hsa-miR-320a-3p
- hsa-miR-320c
- hsa-miR-320d
- hsa-miR-326
- hsa-miR-329-3p
- hsa-miR-330-5p
- hsa-miR-335-5p
- hsa-miR-3619-3p
- hsa-miR-362-3p
- hsa-miR-3682-5p
- hsa-miR-3915
- hsa-miR-3928-3p
- hsa-miR-3941
- hsa-miR-409-5p
- hsa-miR-4282
- hsa-miR-4284
- hsa-miR-4469
- hsa-miR-4485-5p
- hsa-miR-4638-5p
- hsa-miR-466
- hsa-miR-4672
- hsa-miR-4689
- hsa-miR-4690-3p
- hsa-miR-4719
- hsa-miR-4720-3p
- hsa-miR-4723-3p
- hsa-miR-4772-3p
- hsa-miR-4804-3p
- hsa-miR-5011-5p
- hsa-miR-518c-5p
- hsa-miR-545-3p
- hsa-miR-545-5p
- hsa-miR-548at-5p
- hsa-miR-548az-5p
- hsa-miR-548n
- hsa-miR-548t-5p
- hsa-miR-548v
- hsa-miR-5685
- hsa-miR-603
- hsa-miR-6128
- hsa-miR-642a-5p
- hsa-miR-6741-3p
- hsa-miR-676-5p
- hsa-miR-6764-3p
- hsa-miR-6769b-3p
- hsa-miR-6778-3p
- hsa-miR-6817-3p
- hsa-miR-6824-3p
- hsa-miR-6858-5p
- hsa-miR-6890-3p
- hsa-miR-6892-3p
- hsa-miR-7106-3p
- hsa-miR-7113-3p
- hsa-miR-8485
- hsa-miR-875-3p
- hsa-miR-9-3p
